Organism: Homo sapiens
Source: Enrichr library ARCHS4 TFs Coexp
Set type: genes whose expression correlates most with the named gene across public RNA-seq samples
Resource: http://amp.pharm.mssm.edu/archs4

Genes (299):
ABCA5, ACVR1C, ADGRF5P1, AMER2, ANK2, ANKRD20A19P, ANKRD46, APC, ARFGEF3, ASXL3, ATAD1, ATP6V1A, AZI2, BICRAL, BRWD1, BTF3L4, BTF3P6, C1orf141, C2CD4A, C6orf62, C9orf72, CACNA2D1, CACNB2, CACUL1, CADPS,
CALM2, CAMSAP2, CARMIL1, CAVIN4, CBR4, CBX5, CCDC148, CCSAP, CDC42BPA, CEP15, CHGB, CHIC1, CNOT7, CNTN1, CNTN4, CPD, CPE, CPEB2, CPEB4, CPNE3, CSNK1A1, CSRNP3, CTD-2554C21.2, CXADR, CXXC4,
CYP51A1, CYSTM1, DAAM1, DCUN1D1, DNAJB9, DNAJC12, DNAJC3, DPYSL2, DST, DSTN, DYNLT3, DZIP3, EDEM3, EFCAB7, ELAPOR1, ELL2, ENPP5, EPHA3, EPM2AIP1, ERO1B, ETFDH, ETNK1, EVI5, EXOSC6, FAM110B,
FAM171B, FAM76A, FAM78B, FBXL2, FBXO42, FICD, FNBP1L, FNDC3A, FNIP1, FSD1L, G6PC2, GABARAPL2, GAD2, GCG, GCH1, GDAP1, GET1, GGNBP1, GLS, GOLGA4, GPATCH2, GPR22, GSTA4, HIGD1A, HIGD1AP17,
HMGCLL1, HSF2, HSPA13, IBTK, INO80D, INS, ISL1, ITCH, JAKMIP2, KCNA5, KCNH7, KCTD16, KIFAP3, KLHL9, LCLAT1, LCOR, LIMCH1, LIN7C, LL0XNC01-116E7.4, LLNLF-187D8.1, LONP2, LRP12, LRRC49, LYG2, MANEA,
MAP2, MAPK10, MKLN1, MMP16, MOB1B, MON2, MORF4L1, MYO3A, NAA20, NALCN, NBEA, NCKAP1, NDFIP1, NDUFA5, NDUFAF4P4, NEIL2, NKX2-2, NOL4, NR2C1, NRCAM, OXR1, PAFAH1B2, PAK3, PAM, PARM1,
PAX6, PCDHB16, PCLO, PCMTD1, PCMTD2, PCSK2, PDIK1L, PDK4, PDS5B, PDX1, PFKFB2, PFN2, PIGK, PJA2, PLCXD2, PNPLA8, PPP1CB, PPP1R9A, PPP6R3, PRELID3B, PTBP2, PTEN, PTPN20, PTPN4, PTPRN,
PTPRN2, RAB11FIP2, RAB14, RAB18, RAB2A, RAB3B, RAB3IP, RAB6A, RALGAPA1, RCAN3, REEP3, REV3L, RFX3, RGS17, RGS4, RIN2, RO60, ROBO2, RP11-432B6.1, RP11-460G11.2, RP11-927P21.8, RRM2B, RSPRY1, RUFY3, SAMD5,
SAMD8, SAR1A, SAR1B, SBNO1, SCARB2, SCG2, SCG3, SCGN, SCN2A, SCOC, SEC22B, SERINC1, SESTD1, SEZ6, SEZ6L, SGCE, SHISAL2B, SHTN1, SKIC3, SLC2A13, SLC30A8, SLC35F5, SLC39A9, SLC5A11, SLC6A15,
SMAD9, SOX11, SRP9, SSR1, SSTR3, ST18, ST8SIA3, STARD4, STRN3, STXBP4, SYNDIG1, SYNGR4, SYT16, TBC1D32, TBCK, TBL1XR1, THAP5, TM4SF4, TMED4, TMEM106B, TMEM14A, TMEM167A, TMEM209, TMEM263, TMEM270,
TMEM33, TMEM59, TMF1, TNKS, TOR1AIP2, TP53BP1, TRAPPC13, TRIM2, TRIM9, TRIP11, TRIQK, TSC1, TSPYL1, TTC21B, TTC3, TTC8, TTR, TUB, TULP4, TUSC3, TVP23B, UBA6, UBR1, UBR3, UCN3,
VEZT, VPS13C, VPS35, VPS41, VWC2L, WASL, WDR47, WSB1, WSB2, XRN1, ZBTB37, ZDBF2, ZDHHC2, ZHX1, ZKSCAN1, ZNF204P, ZNF292, ZNF451, ZNF624, ZNF682, ZNF737, ZNF91, ZSCAN30, ZUP1

Gene list: ZBTB41 human tf ARCHS4 coexpression
